Organism: Homo sapiens
Source: Enrichr library Cancer Cell Line Encyclopedia
Set type: genes highly expressed in a cancer cell line relative to other lines
Resource: https://portals.broadinstitute.org/ccle/home

Genes (83):
- SHROOM4 (shroom family member 4)
- LOC284661
- FLOT1 (flotillin 1)
- GPR84 (G protein-coupled receptor 84)
- CTAG2 (cancer/testis antigen 2)
- ESM1 (endothelial cell specific molecule 1)
- GJB1 (gap junction protein beta 1)
- SUFU (SUFU negative regulator of hedgehog signaling)
- ATXN8OS (ATXN8 opposite strand lncRNA)
- WDR46 (WD repeat domain 46)
- FAM167B (family with sequence similarity 167 member B)
- RTP3 (receptor transporter protein 3)
- MMP14 (matrix metallopeptidase 14)
- PLEKHS1 (pleckstrin homology domain containing S1)
- DCT (dopachrome tautomerase)
- INPP5F (inositol polyphosphate-5-phosphatase F)
- LINC00326 (long independently transcribed non-coding RNA 326)
- ROPN1 (rhophilin associated tail protein 1)
- FDCSP (follicular dendritic cell secreted protein)
- NPPC (natriuretic peptide C)
- S100B (S100 calcium binding protein B)
- MTMR9LP (myotubularin related protein 9 like, pseudogene)
- CD93 (CD93 molecule)
- BCAS3 (BCAS3 microtubule associated cell migration factor)
- BAIAP2L2 (BAR/IMD domain containing adaptor protein 2 like 2)
- APOD (apolipoprotein D)
- ART3 (ADP-ribosyltransferase 3 (inactive))
- HSD11B1 (hydroxysteroid 11-beta dehydrogenase 1)
- SLC14A1 (solute carrier family 14 member 1 (Kidd blood group))
- CAGE1 (cancer antigen 1)
- CLP1 (cleavage factor polyribonucleotide kinase subunit 1)
- MGC16025
- LOC285000
- HOXD13 (homeobox D13)
- MRGPRX3 (MAS related GPR family member X3)
- LINC00479 (long independently transcribed non-coding RNA 479)
- KRT75 (keratin 75)
- CITED1 (Cbp/p300 interacting transactivator with ED-rich tail 1)
- IL24 (interleukin 24)
- LOC730441
- IL1RAPL1 (interleukin 1 receptor accessory protein like 1)
- CD96 (CD96 molecule)
- ANGPT2 (angiopoietin 2)
- KIF6 (kinesin family member 6)
- TREM1 (triggering receptor expressed on myeloid cells 1)
- PAX3 (paired box 3)
- LPAR3 (lysophosphatidic acid receptor 3)
- SOX10 (SRY-box transcription factor 10)
- NGFR (nerve growth factor receptor)
- BEST1 (bestrophin 1)
- PLP1 (proteolipid protein 1)
- TMX2 (thioredoxin related transmembrane protein 2)
- PNLIPRP3 (pancreatic lipase related protein 3)
- SDC3 (syndecan 3)
- LINC00520 (long independently transcribed non-coding RNA 520)
- CAPN3 (calpain 3)
- ESRG (embryonic stem cell related)
- CHST6 (carbohydrate sulfotransferase 6)
- CYGB (cytoglobin)
- CD177 (CD177 molecule)
- AGPAT1 (1-acylglycerol-3-phosphate O-acyltransferase 1)
- LOC100507065
- LINC00327 (long independently transcribed non-coding RNA 327)
- STGC3
- H1-9P (H1.9 linker histone, pseudogene)
- PFDN6 (prefoldin subunit 6)
- IHO1 (interactor of HORMAD1 1)
- IL1B (interleukin 1 beta)
- TAFA2 (TAFA chemokine like family member 2)
- LOC100127888
- SERPINA3 (serpin family A member 3)
- MFSD12 (major facilitator superfamily domain containing 12)
- ARHGAP5-AS1 (ARHGAP5 antisense RNA 1 (head to head))
- AJAP1 (adherens junctions associated protein 1)
- UCN2 (urocortin 2)
- ITGB3 (integrin subunit beta 3)
- PLEKHA4 (pleckstrin homology domain containing A4)
- ADRA1B (adrenoceptor alpha 1B)
- CTLA4 (cytotoxic T-lymphocyte associated protein 4)
- KIF17 (kinesin family member 17)
- C10orf90 (chromosome 10 open reading frame 90)
- ARHGEF11 (Rho guanine nucleotide exchange factor 11)
- FOXD3 (forkhead box D3)

Gene list: HS944T SKIN
